Organism: Caenorhabditis elegans
Source: WormEnrichr library GO Biological Process GeneRIF Predicted zscore
Set type: genes predicted for the term from their co-expression with genes already linked to it

Genes (200):
ace-2, acl-7, aco-2, acy-3, adt-2, alh-3, alp-1, ampd-1, aqp-7, asp-5, atgp-1, atn-1, azin-1, B0303.11, bar-1, bcat-1, best-14, C14A4.12, C14H10.3, C18B2.5, C23H3.2, C34F6.10, C44H9.5, camt-1, catp-5,
catp-7, ceh-18, cest-26, chc-1, clh-1, copb-1, cpna-1, csq-1, ctsa-2, ctsa-3.1, D2092.4, deb-1, dec-7, del-6, dhcr-24, dlk-1, dnbp-1, dsc-4, eat-6, egl-10, egl-15, egl-19, egl-44, egl-8, elo-3,
eps-8, exc-15, F07A11.4, F09B12.3, F13D2.1, F14B8.5, F21D5.3, F28C1.3, F46G10.2, F46H5.7, F47G3.1, F54D1.6, F55H12.3, F59E12.16, fard-1, fbl-1, fdgt-1, fig-1, fshr-1, fut-8, gcy-28, gdh-1, gei-1, glt-1, glt-4,
gpdh-3, gtl-1, haf-4, hir-1, hpo-34, hrg-11.2, hrg-11.3, htrl-1, hum-1, hxk-2, ifb-1, ifb-2, ifd-1, ifo-1, inx-16, ipgm-1, irg-7, itr-1, itx-1, K02D10.1, K02F3.2, K04A8.1, K09E9.1, kcc-1, kcc-2,
kdin-1, ketn-1, kin-2, kin-29, klf-1, klp-4, kola-2, kola-5, lec-1, lec-5, let-805, lev-10, lev-11, lfe-2, lim-9, mans-2, maph-1.1, math-26, mbl-1, mca-3, mct-3, mct-4, mlk-1, mma-1, mrp-1,
mrps-30, ncr-1, ncs-2, ncx-2, nep-17, nep-2, nep-22, nhl-1, nkb-1, nkb-3, nlp-16, nrfl-1, ogdh-1, par-1, pat-12, pcp-1, pcp-3, pept-1, pes-7, pgm-2, pitr-1, plc-1, pld-1, pod-2, pqn-24,
ptr-21, ptr-24, pxn-1, R07E3.1, R09H10.5, rack-1, rpl-4, rpl-5, rpl-7, rps-4, rskn-2, scav-1, sec-24.1, sma-4, sma-5, smp-2, snf-3, soc-2, spin-1, sptl-2, srr-4, T19D12.6, T21C9.6, tax-6, tep-1,
tmem-24, tpi-1, trak-1, tub-2, tyr-1, unc-11, unc-116, unc-14, unc-16, unc-36, unc-52, unc-53, vha-11, vha-16, vha-5, vha-6, wdr-62, Y102A11A.3, Y32F6A.4, Y37D8A.2, Y41D4A.4, Y43C5A.2, Y47G6A.5, Y54F10AM.8, ZK121.2

Set: fluid transport (GO:0042044)
